PTPRD
Homo sapiens, miEAA, NPInter mature

microRNAs (110):
hsa-miR-142-3p, hsa-miR-1290, hsa-miR-450b-3p, hsa-miR-499a-3p, hsa-miR-802, hsa-miR-125b-1-3p, hsa-miR-29a-3p, hsa-miR-527, hsa-miR-148b-3p, hsa-miR-1184, hsa-miR-130b-3p, hsa-miR-4458, hsa-miR-301b-3p, hsa-miR-518a-3p, hsa-miR-548c-3p, hsa-miR-1297, hsa-miR-519a-3p, hsa-miR-124-3p, hsa-miR-2861, hsa-miR-433-3p, hsa-miR-3128, hsa-miR-609, hsa-miR-23a-3p, hsa-miR-125b-2-3p, hsa-miR-548k,
hsa-miR-329-3p, hsa-miR-98-5p, hsa-miR-26a-2-3p, hsa-miR-19a-3p, hsa-miR-106b-3p, hsa-miR-1323, hsa-miR-624-3p, hsa-miR-23b-3p, hsa-miR-625-3p, hsa-miR-486-3p, hsa-miR-4301, hsa-miR-20b-3p, hsa-miR-498-5p, hsa-miR-4500, hsa-miR-583, hsa-miR-2052, hsa-miR-19b-1-5p, hsa-miR-519b-3p, hsa-miR-1262, hsa-miR-1226-3p, hsa-miR-889-3p, hsa-miR-519c-3p, hsa-miR-152-3p, hsa-miR-513a-3p, hsa-miR-4280,
hsa-miR-3132, hsa-miR-502-3p, hsa-miR-106a-3p, hsa-miR-1294, hsa-miR-548u, hsa-miR-34a-3p, hsa-miR-3145-3p, hsa-miR-130a-3p, hsa-miR-610, hsa-miR-103a-2-5p, hsa-miR-656-3p, hsa-miR-942-5p, hsa-miR-524-3p, hsa-miR-449b-3p, hsa-miR-5590-3p, hsa-miR-548m, hsa-miR-338-3p, hsa-miR-4295, hsa-miR-526b-3p, hsa-miR-4465, hsa-miR-212-3p, hsa-miR-92a-2-5p, hsa-miR-509-3p, hsa-miR-520d-3p, hsa-miR-506-3p,
hsa-miR-551b-3p, hsa-miR-301a-3p, hsa-miR-17-3p, hsa-miR-93-3p, hsa-miR-3666, hsa-miR-521, hsa-miR-603, hsa-miR-362-3p, hsa-miR-490-3p, hsa-miR-125a-3p, hsa-miR-454-3p, hsa-miR-589-3p, hsa-miR-20a-3p, hsa-miR-34c-3p, hsa-miR-4289, hsa-miR-495-3p, hsa-miR-545-3p, hsa-miR-1276, hsa-miR-600, hsa-miR-153-3p, hsa-miR-561-3p, hsa-miR-892a, hsa-miR-192-3p, hsa-miR-148a-3p, hsa-miR-107,
hsa-miR-331-3p, hsa-miR-34b-3p, hsa-miR-330-3p, hsa-miR-26b-3p, hsa-miR-548o-3p, hsa-miR-3190-5p, hsa-miR-519d-3p, hsa-miR-449a, hsa-miR-500a-3p, hsa-miR-466
